# PMC10038327__F4

Organism: Homo sapiens
Source: Harmonizome dataset PFOCR Pathway Figure Associations 2024
Set type: pathway
Association: protein-pathway associations extracted from figures in published literature
Measurement: association by literature curation

Mitochondria as disease-relevant organelles in rheumatoid arthritis (Pathway Figure Optical Character Recognition, )

Genes (8):
- C3 (complement C3)
- CCL18 (C-C motif chemokine ligand 18)
- GLUD1 (glutamate dehydrogenase 1)
- RFX5 (regulatory factor X5)
- SLC16A3 (solute carrier family 16 member 3)
- SLC1A5 (solute carrier family 1 member 5)
- SLC2A1 (solute carrier family 2 member 1)
- STAT3 (signal transducer and activator of transcription 3)

Study: PMC10038327
Link: https://pfocr.wikipathways.org/figures/PMC10038327__F4.html
